Organism: Homo sapiens
Source: miEAA, GO Annotations indirect mature

microRNAs (67):
- hsa-let-7a-5p
- hsa-let-7b-5p
- hsa-let-7c-5p
- hsa-let-7d-5p
- hsa-let-7e-5p
- hsa-let-7f-5p
- hsa-let-7g-5p
- hsa-let-7i-5p
- hsa-miR-101-3p
- hsa-miR-103a-3p
- hsa-miR-107
- hsa-miR-1238-3p
- hsa-miR-128-3p
- hsa-miR-130b-5p
- hsa-miR-136-3p
- hsa-miR-144-3p
- hsa-miR-15a-5p
- hsa-miR-15b-5p
- hsa-miR-16-5p
- hsa-miR-181a-5p
- hsa-miR-186-5p
- hsa-miR-193b-3p
- hsa-miR-195-5p
- hsa-miR-196a-5p
- hsa-miR-196b-5p
- hsa-miR-202-3p
- hsa-miR-21-5p
- hsa-miR-216a-3p
- hsa-miR-218-5p
- hsa-miR-27a-3p
- hsa-miR-27b-3p
- hsa-miR-3183
- hsa-miR-330-3p
- hsa-miR-3681-3p
- hsa-miR-369-5p
- hsa-miR-3690
- hsa-miR-382-3p
- hsa-miR-424-5p
- hsa-miR-4310
- hsa-miR-4458
- hsa-miR-4500
- hsa-miR-4638-3p
- hsa-miR-4723-3p
- hsa-miR-4753-3p
- hsa-miR-497-5p
- hsa-miR-513a-5p
- hsa-miR-541-5p
- hsa-miR-548ae-3p
- hsa-miR-548ah-3p
- hsa-miR-548aj-3p
- hsa-miR-548am-3p
- hsa-miR-548aq-3p
- hsa-miR-548j-3p
- hsa-miR-548x-3p
- hsa-miR-582-5p
- hsa-miR-670-3p
- hsa-miR-6715a-3p
- hsa-miR-6769b-3p
- hsa-miR-6780a-3p
- hsa-miR-6817-3p
- hsa-miR-6838-5p
- hsa-miR-6873-3p
- hsa-miR-6881-3p
- hsa-miR-7110-3p
- hsa-miR-7111-3p
- hsa-miR-7157-5p
- hsa-miR-98-5p

microRNA set: epicardium-derived cardiac fibroblast cell development (GO:0060939)
